Organism: Candida albicans SC5314
Source: Gene Ontology annotations
Aspect: biological process
Evidence codes: IBA biological aspect of ancestor; IMP mutant phenotype

Genes annotated directly (2):
- CAT1 (catalase A): acts upstream of or within, IMP PMID:18791036 | involved in, IBA
- TSA1 (thioredoxin peroxidase): acts upstream of or within, IMP PMID:18791036

Further genes annotated to more specific terms (3):
GLR1, GPX31, TSA1B

GO term: response to hydrogen peroxide
Any process that results in a change in state or activity of a cell or an organism (in terms of movement, secretion, enzyme production, gene expression, etc.) as a result of a hydrogen peroxide (H2O2) stimulus.
Identifier: GO:0042542
Parent terms: is a response to reactive oxygen species
Child terms with annotated genes: detoxification of hydrogen peroxide (4); cellular response to hydrogen peroxide (5)
